Set: GTEx AdiposeTissue 20-29 vs 70-79
Species: Homo sapiens
Database: Harmonizome dataset GTEx Tissue-Specific Aging Signatures
Description: aging signature described by "GTEx [Tissue] [Background Age] vs [Sample Age]" (Genotype Tissue Expression)
Set type: tissue sample
Association: gene-tissue sample associations by differential expression of gene across tissue samples
Measurement: gene expression by RNA-seq

Increased expression (250):
EYA4, PYHIN1, PTCHD4, ZMAT3, MRGPRF-AS1, LNCTAM34A, EDA2R, FCHSD1, MIR34AHG, GNB3, HAGHL, CPEB1, CCDC78, TRAF5, BEX5, FGD6, SMOC2, KIAA1755, LINC01503, CDKN2A, ZBTB25, HOXD9, P2RX7, SCN1B, DXO,
ARMCX2, ABCB5, TNFRSF14, DNAH14, PPM1N, LMO3, SCAT2, ASXL3, ZNF138, IFNLR1, DUXAP8, AGBL2, FBXO41, MARVELD1, BIVM, SPATA20, BTN2A2, BTN3A1, GATD1-DT, EOMES, NALCN, FAM227A, APOBEC3F, SPATA18, IRF3,
FAM227B, CYP27A1, POU2AF3, GRAMD1C, EEIG1, TBC1D32, ANXA2R-AS1, MINDY4, RPL10AP7, FBXO44, GSDME, SMO, PNMA8A, ZNF525, A1BG, P3H3, TUBG2, ANKRD13D, TRIM38, KCNK2, PRR33, LINC01133, CLDN18, HSF4, TRAPPC2,
TAPBP, ZNF841, ZNF630, CELSR1, CNNM1, CCDC8, TMEM9, CD27-AS1, SCN2A, NUGGC, PRELID3A, CCDC110, GPR173, APOBEC3G, CHIC1, CPLX1, CEP290, GAS6, APOBEC3C, OSBPL7, FAAH2, CTSW, TRIM46, ANKS3, ACSL6-AS1,
KDM2B, EPS8L2, GPX8, GLI2, ATP5IF1, LINC00662, SNCAIP, PLCXD2, MOV10, RTP4, CLEC2D, TCIRG1, DDB2, BNC2, ARMC9, PLXNB2, TRAT1, ZNF727, SLC35D4, SRRM3, LOC339260, APOBEC3H, IKBKE, SLC25A29, ART4,
DGLUCY, EXOC3L4, LOXL1-AS1, XYLT2, AP1G2, TVP23C, NHSL1, RAB17, CCDC24, LINC02965, CCDC30, KLRK1, ZNF676, RABL2A, SMCO3, FOXO6, ZNF433, CDCA3, PLAAT4, C12orf76, INTS6L, PAQR5, LINC00449, ABCA10, ZNF883,
FAM225B, DOCK3, CHMP3-AS1, SEPTIN1, PGAP4, HOXD10, RPS6KA6, RNF166, C2orf81, USP27X-DT, RCN3, AJM1, SH2D1A, CEP44, LINC00924, PAPLN, IFFO1, SLC25A27, ACAP3, KAT2A, THEMIS, ADAM33, PLCXD3, TCEAL2, LIMK1,
ZNF680, STX16, RIMS1, QTRT1, PDE7A, TMEM234, HSD17B6, TLCD5, PABPC1L, SHISA3, TMED3, COA6-AS1, PPM1M, LOC124900964, FKBP10, PLEKHA2, EFCAB7, CEP78, HNRNPA1L2, SPAG8, ASMER1, LAT, ENO2, PDLIM2, E2F5,
ZNF793, FRMD4B, AGAP5, ENPP5, CBFA2T2, ERBB2, PARP10, MAP3K12, RBM11, CYFIP2, ITGB8, VILL, LINC01558, MATK, TDRD10, AKIP1, LRSAM1, KCNIP4, DEPTOR, GCNT1, GALNT8, MISP3, CCDC74B, CCDC9B, RAMP1,
ZNF284, HAUS5, ZSWIM5, ZNF226, CNTROB, SNX24, IL34, BMPR1B, ST3GAL5, ZSCAN26, NAP1L3, GBP3, IDUA, KRTCAP3, DENND6B, PCDHB9, CEP152, FBXL2, FAM24B, EPHB3, MUTYH, CXCR4, TMEM205, UAP1L1, TBX19

Decreased expression (250):
FERMT2, ITGB1, ERC1, EIF3A, STARD13, CDC42EP4, COL4A1, ECEL1, CRK, NRIP1, AAR2, AVPR1A, TMEM132C, CSPG5, FURIN, SF3B4, RIPK1, C1QTNF1, GLUD2, AAMP, COL4A2, PPARG, ATXN1L, DLST, CDC42BPB,
IRS1, FNIP2, BECN1, NCOA4, GHR, CSPG4, ELOA, ECHDC3, GNE, PTPRG, CLP1, ESR2, DNAJC14, FRMD8, EIF4G1, BCL7B, SSB, COPS3, TUBB4B, PPP6C, TLNRD1, GINS3, MTCO1P40, GTF2I, TUBB6,
PTPRM, AMMECR1L, ANKRD40, ACER3, AMOTL1, PTPN11, SORT1, WNK1, PFKFB3, SIK2, HMOX2, UBA2, NET1, KIFBP, FUBP3, PRXL2C, TRABD2A, PUF60, LOC732229, DEDD, PHLDB1, LUZP1, ARHGEF26, HNRNPUL2, YPEL5,
PGD, GLUD1, SUN2, RRAGC, NUP88, MCAM, IL17RA, TMBIM1, DDX28, AOC3, MED1, AKT1, SAP30BP, STAT5B, LGR4, RAB35, PRXL2A, CDH20, GOLGA7, SUPT16H, TMEM127, GLUL, RCL1, MTA2, LRRC8B,
ARL6IP1, IRF2BPL, TFIP11, LDLRAD3, HECTD1, GSK3A, PLPP3, UBE3C, SEPTIN11, GGCT, WIZ, SNN, MIR22HG, NDUFB9, TRIP12, EMC3, SORBS1, FASN, ECPAS, ECE1, RPLP2, PRDX6, VPS4A, CYB5A, ABHD5,
CUL1, MRPS22, PPM1G, CSNK1D, SAP18, DHX8, PXDN, AATF, ACSL1, GART, PSMC1, DAAM2, SMIM12, WDR82, ROCK2, OXCT1, SDHB, CTNNA1, SIRT1, ANXA6, STAT5A, KPNA4, MTOR, EGFLAM, PEX5,
RBM15B, PCDHGB6, FAM228A, TLN1, GREB1L, RPIA, RPUSD4, ALAS1, ZNF664, CSDE1, INTS5, NDRG4, PLAA, BIN3, MTARC1, DPH3, FRMD4A, ADIPOQ, BAZ1B, EIF2S1, TINF2, UQCRFS1, ZHX1, FOXO6-AS1, LIPE,
ANTXR2, USP34, SMU1, PSMD8, ADRM1, STK24, IKZF4, TOX4, CDHR3, CUL3, MTATP6P1, UTP4, INKA2, ZNF518B, RASL11A, ANKRD53, DDB1, YTHDF2, GSK3B, STX12, HADH, AP5B1, HMCES, GGCX, ASS1,
GMCL1, KTI12, PRKAR2B, DHRS7B, THRAP3, TGFBR3, MCCC2, SLC1A5, PNPLA8, SMC1A, POR, DNAJB12, TLR4, RNF6, PPP1R8, TMEM184B, XRCC6, KCTD20, AFG3L2, PARVA, FEN1, PDE1B, BRPF1, AFF2, EPOP,
INTS15, ORMDL3, MAP7D1, HUWE1, ASPNAT, GFM1, SON, RBP4, NAA20, SERBP1, MOCOS, RASD1, PA2G4, C6orf47, GPAT4, CIDEC, USP6NL, NNAT, CHUK, DNAJA2, EFTUD2, FOXK2, FAM168B, HK1, CUL4A
